# meiotic centromeric cohesion protection in anaphase I

Organism: Candida albicans SC5314
Source: Gene Ontology annotations
Aspect: biological process
Evidence codes: IEA electronic annotation

The process in which the association between sister chromatids of a replicated chromosome centromeric region is maintained during homologous chromosome segregation at meiotic anaphase I after cohesin is cleaved by separase along the arm regions.

Genes annotated directly: acts upstream of or within, IEA (4):
- BUB1 (protein kinase)
- TPD3 (protein phosphatase 2A structural subunit)
- CDC5 (polo kinase)
- PPH21 (phosphoprotein phosphatase 2A catalytic subunit)

Identifier: GO:1990813
Synonyms: anaphase cohesion protection; protection of centromeric cohesion during meiotic anaphase I
Parent terms: is a maintenance of meiotic sister chromatid cohesion, centromeric; is a meiotic cell cycle process; part of homologous chromosome segregation
